Gene list: KMS34
Species: Homo sapiens
Database: Harmonizome dataset DepMap CRISPR Gene Dependency
Description: cell line derived from haematopoietic_and_lymphoid_tissue (Cancer Cell Line Encyclopedia)
Link: https://depmap.org/portal/cell_line/ACH-000541
Set type: cell line
Association: gene-cell line associations by sensitivity of cell line to gene knockdown
Measurement: relative cell proliferation

Genes (854):
ZSCAN2 NCOA2 APCDD1 DGKI ZCCHC2 CAPN7 SETBP1 KEL POMT2 SLC13A4 FGFR3 FBXO32 PPP1R9A KCNN4 GALM CCER2 CCDC134 GASK1B WWC1 HLCS FIRRM TRIM29 SPSB2 CDR2 OGDHL
MS4A4A DEFA5 UBLCP1 PHLDB3 TMEM91 ACTR3B RGS5 NRG3 STK31 ATP10B UBE2E1 SPOCD1 GABRA6 RAB11FIP3 PHF24 PEPD HNRNPLL ATP1B1 CHGB ZNF10 SRRM5 DEFA4 PRDM15 OR8B3 ZNF490
HPRT1 WNT10B ATG16L1 NECTIN2 SUV39H1 DYNLRB2 ZFAND6 CRIP2 NUMBL PIEZO1 ZNF230 DCC IFNL1 PPP1R14A ITIH2 FAM120C CUL4B ACSL1 ZNF527 POGK EBPL CEACAM4 LACTB2 HKDC1 FXYD3
CLN3 EDEM1 TMSB15A ARHGDIB DYM VAPA KRTAP10-11 CDKL4 C1orf21 PARP10 PLEKHF1 FNDC5 LGI4 ERICH4 APBB2 B3GNT8 RNF115 TSC22D3 PLA2G2F MBD6 CYP51A1 ANKRD62 MCEMP1 GSTCD CST6
TAP2 CORO2A RCAN3 NME4 RDH14 CHIA TMEM174 GFRAL MEGF11 XCR1 SLC28A3 SLC15A2 TAS1R1 UGDH SH2D1B OLFML2A ZNF829 TENT5B POU5F1 DMPK UGT3A1 SPHKAP BCKDHA SET IFNGR2
HRG GRIN2B ARL11 FSTL5 GLYATL2 TMEM266 STAT3 FAM234B IL24 PRDM1 IFNA17 UPF3B FXYD5 ARHGAP45 TPPP2 CMKLR1 DSP CASP10 FHIP2A KCNMB3 SDSL CRY2 MEF2C ZNF285 CTSH
NLRP2 TPM4 LGI1 GIMAP6 GABRA4 AKT2 AFF1 PPIP5K1 CYP2F1 PKNOX1 IL6ST FCN2 BLOC1S4 B3GALNT1 DNAI1 CAMKK2 MYBPH SYNE4 IRS1 ZEB1 ATP1A3 GPATCH11 AVL9 ADAMTS6 BAZ2A
OR2B2 SCGB1D1 MYL12A CHST3 ENTPD5 CEP120 PVR CHST14 ITGB6 GABRA1 FAM186A TLE6 PRKCD PF4 CFHR1 CXCL17 APLP1 UCN2 BRD9 UNC119B PIM2 UBE2J1 SLC22A9 C4orf46 RGS9
THSD1 TRIM49D1 MAP3K10 ARID3B CMKLR2 IQCF1 CCDC106 MR1 ZNF862 AGPAT1 CHP1 PSKH2 S100A11 RAX2 FAH OR1L8 CEACAM19 FAM3D VSIG10 TMEM204 ASPHD1 DISP2 LGR6 BAG2 MORC1
TREX1 SEC23B CYP4F2 SUN5 NEBL EMC9 YIF1B SMAD7 SAPCD1 ASGR1 ALG12 DYNLL2 PDE2A LY6G5C ACAA2 ZFP3 UROC1 ARMC3 IL31RA ZBTB8B KRTAP13-2 ZNF224 DMKN KRTAP19-4 MAF
CPNE3 ZMYND12 BGN IGF2BP3 HINT1 SLC7A6 CCNP DEFB119 TGFB1 DYRK1B H2BC7 MAP3K19 SYT13 CALCOCO1 JAK1 PTP4A3 RAB13 SMAP1 CCND2 FAM20B ADCY8 EBAG9 ALKBH3 FAM180A DLG3
PHKA1 HFE PGM5 WFDC5 MAGEA12 LPL STARD10 P2RX4 GLYCTK MICB IRF4 PAPSS1 ZNF674 PCIF1 SOCS5 HTR1D IQCB1 H2BW1 ATP2C1 ACOT4 SRRM4 PANK3 HELZ CAPN14 CIC
NKTR TMEM86B ZNF780B CHST6 STAT4 KRTAP10-3 MAP10 VCAN LCE2D ARHGAP31 C1QTNF2 COL6A2 ZNF408 ADRA1B MTMR14 ALG9 ANKRD37 SLC6A13 MAB21L4 FXYD1 KRT15 TREML2 C1QTNF6 SPRYD7 TJAP1
KRT5 SBSN FBXO21 NPY5R POU2AF1 ZNF692 C19orf12 ZBTB38 TMEM229B DCAF6 PLAAT2 UBL7 CXCR2 PRNP FBXW10 PCP2 SAMD9 GARRE1 LYPD5 RIT2 AAAS IFNL2 PGAP1 RHO SLC12A5
GPR158 CCL7 PRAMEF20 OR5K3 OR56A3 CCL18 OR2L5 PGAP2 ATP2C2 GPC2 USP12 CCL19 TXNL1 ASB13 TUFT1 CA7 DMWD ZFP41 PLEKHG4 SYNC PSG4 MCEE FAM86B2 RHOBTB3 PDXP
TTYH1 OR6C68 MAGEA11 BHLHE41 TAF9B TTC32 PLA2G6 SERPINE1 FGD5 NCF4 CEACAM7 GALE IL17RC FTL C5orf34 FADS2 MAPK14 TM9SF3 BBS9 CDK15 BCL7C RAMP2 CREB3L3 GZMA DMAC2
BNIPL POTEH GATAD2B DENND11 TRIM69 ZNF287 FRY C8orf74 UBALD2 LUZP1 CCDC85B LIFR SEPTIN4 TTPAL NFATC3 CEP162 ADGRB2 OR4B1 PSME2 EML2 GIP OTOA C3orf70 EIPR1 DRAM2
MPDU1 TEX9 TMEM125 INVS PINLYP EYA3 OGG1 CDA SFMBT1 MTA2 SLC16A1 SMLR1 STARD3NL TRIM8 ITPR3 SGSH HADHA FRS3 TOMM7 USP21 PARVG RTN2 SERTAD3 ZMYM3 FOXA3
TAL2 LYPD4 CEACAM3 HBEGF AHCYL2 TCEAL5 KDM5A TRIM54 TUB TRPV2 OAS1 PDIA5 ANKRD35 ARFGAP2 VPS13A ZC3H7B ACTL10 ERN1 EID1 AGBL5 CD96 ARMH3 SPN MICALL1 NETO1
TOP6BL PRR5 MAPK8IP1 AGO2 KIAA1217 PRAMEF2 CLINT1 RDH8 KCNJ6 CAPN2 SH3BGR DIP2B EFCAB3 KLRG1 TMEM119 JPH2 STMN1 SPINK5 ADPRH FAM168A JPH1 PODXL2 DEF6 RNF224 CPNE1
OR3A1 FAM110D AK7 PDZK1IP1 SLC25A44 MICU2 CDKN3 TCTA ARL8B ARMC10 AP3S1 SERPINA5 RGS22 SLC5A6 TNNT2 CELA2A PRKAA2 CALCRL IL12B ST6GAL2 DPY19L4 SLC17A3 CKMT2 ORAI3 NUP37
ABCB9 MRGPRX2 RETN FUNDC2 MAPKAPK5 ST6GALNAC6 GPR137B FTCD HSD17B7 ZNF599 WDR20 KLHL34 NUDT6 BCL9 EFNA3 PHOSPHO1 PNCK B3GNT2 PLPPR3 TEKT5 SHISAL2A HGSNAT FAM124B CLCN5 NTAN1
EFHB FAM151A LARP7 PLCB2 UBA7 ZW10 PUM2 RBP2 SCG2 CDH22 PFKFB1 DGKG ORC2 P3H2 AICDA CTBP1 KRT34 SPATA20 CIMIP7 TEX101 ALDH1B1 ADD1 IFT57 KDELR1 UQCC4
TRIP11 ZNF688 ZNF597 CAP2 SKIL ARID4A MAP2K2 EGLN2 ZFP30 ERAP1 SCARB1 EXT2 HAVCR1 PACSIN3 RNLS PDE6B ROBO1 PTPRJ AUNIP IDE OCIAD1 ACSM3 SAC3D1 VPS39 GOLGA5
ASIP OR1J4 TMEM198 KAT6A GTF2H5 PIK3C2G FAM167A STYXL2 ANXA10 ZNF672 SLC25A11 MAP3K4 HOXC9 UPRT CCDC47 DOP1B CASKIN2 PEX1 SMARCC1 ADIPOQ CHRNA5 MS4A13 OCM2 HABP4 BCL2L12
EBF4 TSPAN31 NINJ1 EIF2AK3 FAM120AOS AGT MAP1B DOCK4 SYNE3 SSR3 ESYT1 AK2 MYH7 MYBPC3 CARD19 MT1H UAP1 LRSAM1 STAG3 OR2AE1 TMEM176A DNAJB5 IRX4 SLCO2B1 LCE3E
ADCY9 SLC38A1 SLC29A1 STOX1 HMGN3 OR6C6 EDA ZC2HC1C NOTUM FBXO11 OR51M1 KRTAP10-1 PZP F2RL1 BLK CCBE1 ABHD17A TMT1A TINAGL1 IBTK STYX IFITM5 CREBZF HSPB8 EXOC7
HPS6 PAQR7 SLC4A4 TLR4 SMIM12 MLLT6 CA14 FCRL6 PLCL1 MARCKS KCNH3 TMEM259 POU3F1 SIM1 CYP2S1 AIDA ABRA OR7G2 CCNDBP1 PPP1R37 BIVM CLDN23 VPS26A ERGIC3 ATF1
ARID1A SEPTIN14 LTB CSF1 AVIL COX6A2 VSTM2B ENTPD6 NEIL2 COL21A1 SNX15 MPEG1 TUBB2A SPMAP2L SMPD2 TRMU CHRM4 ZNF559 FIMP1 RSF1 SV2C ZNF93 OR10A4 LDHC PCDH7
GORASP1 MZT2B COL14A1 CAV3 ANKRD46 CASQ1 HK2 PLCL2 GRIPAP1 MSS51 OVOL1 GCC1 SLC17A5 BPIFA3 TPPP ST3GAL1 ZFP42 TENM4 TCF4 OR2M3 SNX11 ANGPT1 COA1 FCGR2A ZBED2
MS4A6A PNRC1 PTTG2 ADAMTS18 CRACR2A TUSC3 GLCE C1orf216 SIAH3 OR10T2 PAFAH2 STAU2 CD300LB MTCH2 FABP6 OSBPL9 SDHAF1 MTF2 TRIP12 TRIM31 NETO2 SOS1 BRINP2 TCEA3 C1orf54
OR10G3 TAT ARMCX4 C12orf57 SYTL3 OAT ITPR1 PLCB3 A2ML1 PANX2 IGFBP4 FAM53A DENND2D SUCLG2 PNP ADRB2 ABCA10 IQSEC3 OR13F1 FOXK1 PRAM1 CD37 ZNF266 SNX3 SLIT3
ALDH4A1 ZNF98 SELENOH MLN BBS1 FUNDC1 GRIA2 DENND10 CEBPA CD5L OR9K2 SIRT2 TRIM4 THAP5 CCL11 ZNF576 LGALS14 SLC22A25 INAFM1 OR10R2 TRPV6 TXLNB HDAC10 GORASP2 BARHL1
ATP5MGL PLIN1 RNASE1 SEL1L TAS2R38 ILRUN GIPC2 TIAL1 AQP4 TAGLN2 HDHD2 CLSTN2 LBX1 WASHC2C APOC4 PHF8 B2M OR52M1 CDHR2 WDR44 SHC4 SPDYE4 OR52N4 ZNF235 PPM1M
CAPN12 RNF40 KIFC1 HERPUD1
